Vipera aspis zinnikeri: curated Gene Ontology annotations
Source: UniProt-GOA
Evidence codes: EXP inferred from experiment

extracellular region (cellular component, GO:0005576)
- Q10754 (Acidic phospholipase A2 inhibitor vaspin A chain): located in, EXP PMID:8619619
